Organism: Mus musculus
Source: MSigDB 2026.2.Mm, GO biological process

Members (43):
Actb, Adss2, Atp1a3, Avp, Brd1, Btg2, Calr, Cd14, Cdk2, Crhr1, Cyfip1, Disc1, Epo, Fbxo32, Fzd3, Gnat1, Grm1, Kcnj3, Mmp2, Mstn, mt-Co1, Musk, Myo6, Myog, Neurod2,
Nrf1, Nsmf, Ntrk1, Oxt, P2rx7, Palm, Prickle1, Prickle2, Pten, Rab3a, Rest, Rpe65, Slc9a1, Sod2, Tacr1, Tacr2, Trim63, Xbp1

Set: GOBP_RESPONSE_TO_ELECTRICAL_STIMULUS
response to electrical stimulus
Exact source: GO:0051602
